Organism: Bos taurus
Source: Gene Ontology annotations
Aspect: biological process
Evidence codes: IDA direct assay; IEA electronic annotation; ISS sequence or structural similarity

Genes annotated directly (1):
- PAM (peptidylglycine alpha-amidating monooxygenase): involved in, IDA PMID:2059626; IEA; ISS

GO term: peptide amidation
The posttranslational conversion of C-terminal glycine-extended peptides to C-terminal alpha-amidated peptides. Occurs to over half of all peptide hormones to give bioactive peptides. This is a two step process catalyzed by a peptidyl-glycine alpha-hydroxylating monooxygenase and a peptidyl-alpha-hydroxyglycine alpha-amidating lyase. In some organisms, this process is catalyzed by two separate enzymes, whereas in higher organisms, one polypeptide catalyzes both reactions.
Identifier: GO:0001519
Parent terms: is a peptide modification
